spindle microtubule (GO:0005876)
Rattus norvegicus, miEAA, GO Annotations indirect mature

microRNAs (3):
rno-miR-1-3p, rno-miR-181d-3p, rno-let-7a-5p
